# abnormal gestational length

Organism: Mus musculus
Source: Mouse Genome Informatics, Mammalian Phenotype annotations of single-gene genotypes

anomaly in the usual duration of time between when a fertilized egg implants in the wall of the uterus and the birth of offspring

Genes whose perturbation gives this phenotype (1):
- Cenpb (centromere protein B): Cenpb<tm1Khac>/Cenpb<tm1Khac> PMID:10645947

Further genes annotated to more specific terms (12):
- Alppl2 (alkaline phosphatase, placental-like 2)
- Inhbb (inhibin beta-B)
- Lpar3 (lysophosphatidic acid receptor 3)
- Comt (catechol-O-methyltransferase)
- Cdkn1c (cyclin dependent kinase inhibitor 1C)
- Tiparp (TCDD-inducible poly(ADP-ribose) polymerase)
- Ghr (growth hormone receptor)
- B4galt1 (UDP-Gal:betaGlcNAc beta 1,4- galactosyltransferase, polypeptide 1)
- Akr1c18 (aldo-keto reductase family 1, member C18)
- Inf2 (inverted formin, FH2 and WH2 domain containing)
- Fshr (follicle stimulating hormone receptor)
- Bmp2 (bone morphogenetic protein 2)

Identifier: MP:0002292
Parent terms: is a abnormal female reproductive system physiology
Child terms with annotated genes: long gestation period (10); short gestation period (2)
